Organism: Homo sapiens
Source: MSigDB 2026.2.Hs, GO molecular function

Members (76):
- ATRX (ATRX chromatin remodeler)
- BRD2 (bromodomain containing 2)
- BRD3 (bromodomain containing 3)
- BRD4 (bromodomain containing 4)
- BRD7 (bromodomain containing 7)
- CBX1 (chromobox 1)
- CBX2 (chromobox 2)
- CBX3 (chromobox 3)
- CBX4 (chromobox 4)
- CBX5 (chromobox 5)
- CBX8 (chromobox 8)
- CDY1 (chromodomain Y-linked 1)
- CDY1B (chromodomain Y-linked 1B)
- CDY2A (chromodomain Y-linked 2A)
- CDY2B (chromodomain Y-linked 2B)
- CDYL (chromodomain Y like)
- CDYL2 (chromodomain Y like 2)
- CHD1 (chromodomain helicase DNA binding protein 1)
- CHD5 (chromodomain helicase DNA binding protein 5)
- CHD8 (chromodomain helicase DNA binding protein 8)
- CXXC1 (CXXC finger protein 1)
- DNMT1 (DNA methyltransferase 1)
- DPF2 (double PHD fingers 2)
- DPPA3 (developmental pluripotency associated 3)
- FGF2 (fibroblast growth factor 2)
- FMR1 (fragile X messenger ribonucleoprotein 1)
- H1-2 (H1.2 linker histone, cluster member)
- HDGFL2 (HDGF like 2)
- HLTF (helicase like transcription factor)
- ING1 (inhibitor of growth family member 1)
- ING2 (inhibitor of growth family member 2)
- ING3 (inhibitor of growth family member 3)
- ING4 (inhibitor of growth family member 4)
- ING5 (inhibitor of growth family member 5)
- KMT2E (lysine methyltransferase 2E (inactive))
- LRWD1 (leucine rich repeats and WD repeat domain containing 1)
- MLLT3 (MLLT3 super elongation complex subunit)
- MORC3 (MORC family CW-type zinc finger 3)
- MORC4 (MORC family CW-type zinc finger 4)
- MPHOSPH8 (M-phase phosphoprotein 8)
- MSH6 (mutS homolog 6)
- MTF2 (metal response element binding transcription factor 2)
- PHF1 (PHD finger protein 1)
- PHF13 (PHD finger protein 13)
- PHF19 (PHD finger protein 19)
- PHF2 (PHD finger protein 2)
- PHF8 (PHD finger protein 8)
- PWWP2A (PWWP domain containing 2A)
- PYGO1 (pygopus family PHD finger 1)
- RAG2 (recombination activating 2)
- RRP8 (ribosomal RNA processing 8)
- SETDB1 (SET domain bifurcated histone lysine methyltransferase 1)
- SGF29 (SAGA complex associated factor 29)
- SPIN1 (spindlin 1)
- SPIN2A (spindlin family member 2A)
- SPIN2B (spindlin family member 2B)
- SPIN3 (spindlin family member 3)
- SPIN4 (spindlin family member 4)
- SUV39H1 (SUV39H1 histone lysine methyltransferase)
- SUV39H2 (SUV39H2 histone lysine methyltransferase)
- SUZ12 (SUZ12 polycomb repressive complex 2 subunit)
- TAF1 (TATA-box binding protein associated factor 1)
- TAF3 (TATA-box binding protein associated factor 3)
- TAF7 (TATA-box binding protein associated factor 7)
- TDRD3 (tudor domain containing 3)
- TNF (tumor necrosis factor)
- TNRC18 (trinucleotide repeat containing 18)
- TRIM24 (tripartite motif containing 24)
- UHRF1 (ubiquitin like with PHD and ring finger domains 1)
- UHRF2 (ubiquitin like with PHD and ring finger domains 2)
- WDR5 (WD repeat domain 5)
- YEATS4 (YEATS domain containing 4)
- ZCWPW1 (zinc finger CW-type and PWWP domain containing 1)
- ZCWPW2 (zinc finger CW-type and PWWP domain containing 2)
- ZMYND11 (zinc finger MYND-type containing 11)
- ZMYND8 (zinc finger MYND-type containing 8)

Gene list: GOMF_HISTONE_H3_READER_ACTIVITY
histone H3 reader activity
Exact source: GO:0140006
